C3 glomerulonephritis
Homo sapiens, GenCC gene-disease validity submissions

Identifier: MONDO:0013892

Genes (6):
- CFB (complement factor B): limited (autosomal dominant, ClinGen) PMID:3140783 PMID:19584399
- C3 (complement C3): moderate (autosomal dominant, ClinGen) PMID:379217 PMID:9291131
- CFI (complement factor I): moderate (autosomal dominant, ClinGen) PMID:22456601 PMID:28671664
- CFH (complement factor H): definitive (autosomal recessive, ClinGen) PMID:7883953 PMID:9312129; supportive (autosomal dominant, Orphanet) PMID:17018561
- CFHR5 (complement factor H related 5): moderate (autosomal dominant, Ambry Genetics); strong (autosomal dominant, Labcorp Genetics (formerly Invitae)) PMID:20513133 PMID:20800271; supportive (autosomal dominant, Orphanet) PMID:20800271 PMID:22503529
- CFHR1 (complement factor H related 1): supportive (autosomal dominant, Orphanet) PMID:23728178
